Transcription factor: EHF (ETS homologous factor)
Species: Homo sapiens
Database: ChEA3 tissue library, innate immunity
Content: genes co-expressed with the factor in samples of this tissue

Co-expressed genes (300):
CRLF2 TGFA ETV3 RFTN1 SERPINB1 ABTB2 ARAP2 CYRIA NIBAN1 CD83 IL1R1 STAT5A SAMSN1 SOCS2 SLCO5A1 CASP7 LAMP3 LRRFIP2 SLC22A1 CD274 ANTXR2 TRAF1 ENTR1P1 N4BP2L1 CASR
BIRC3 GPR55 IL19 L3MBTL4 COL17A1 WDR86 ANKRD33B CYP21A2 BIRC2 STRIP2 CFLAR TRIP10 KLF5 DAPP1 AC234582.2 TMCC2 TVP23A ACOT9 RALGAPA1P1 IL15 ANKLE2 CASZ1 RHOF GPC5 FIGLA
IER5 PTGIR NUB1 CDKN1A LAD1 PPP1R15B CLIC2 SLAMF1 TRADD TDRD7 CFAP46 RIPOR3 DEPP1 EDARADD TXN NR4A3 IL2RA EDEM1 FNBP1 SOCS3 TIAM1 ETV3L SINHCAF POGLUT1 SLCO3A1
CDYL2 RP11-640M9.4 FSD1L TRIM25 TMEM123 BMAL2 SBNO2 GPR132 ADA PDGFRL CUL1 KCNE5 SINHCAFP1 TSPAN33 HERC6 DNAJB6 WHAMM STAT5B MAMLD1 BLOC1S2P1 SLC41A2 EBI3 CYTH1 MCOLN2 MUC1
SOCS1 NFKB1 MYO1G PLAGL1 GPR157 APOL1 ZBTB38 TOMM34 IL4R ABRAXAS2 PVR CYLD CSF2RA NONOP2 ARHGAP10 ACOX3 TMPRSS13 GPAT4 RNF19B ASTL TRAFD1 GCKR STAT4 CTD-3088G3.8 ADAM19
BCL2L1 CD40 HLX GFPT2 CYP7B1 PRDM8 SLAMF7 NEURL3 NDE1 MGAT2 HELZ2 PHF11 DHX58 FOXD4L1 ITPRIPL2 BCL3 PNRC1 PML GPR17 IL7 STK26 PTPN1 NOD1 SERPINB9 GJB2
LITAF OR9I3P ABCA5 ZNFX1 CHST7 TNFAIP8 NFKB2 PTPN2 DUSP5 ENO1P1 AC013461.1 TENT2 EPOP ALG2 SLC39A12 DYRK3 HPD TRIM26 ISG20 NABP1 CFAP99 EHD1 CMAHP PPP3CC TJP2
HIVEP2 IL1RN CCDC71L NFKBIA TNIP1 CALCA MX2 AC010733.5 IL15RA DUSP22 APOL2 PARP12 TICAM1 CCR7 HPRT1 ARL8B GADD45B LY75 IL10 BATF3 BMP6 TTYH2 STK4 OSER1 RNF31
DDX60 CES5A FKRP SYTL3 SOD2 DNAI3 TFG CD86 UBE2Z NMRK1 TBC1D10A CACNB3 TBC1D22B CCSER2 TMEM63B LRG1 RAB8B SHFL GLS DCP1A MB21D2 N4BP1 GADD45A ARID5A ELK1
MBL2 RP11-528A10.1 RASGRP3 DENND1B PLGRKT PTX3 HAPLN3 ICAM1 TNFAIP3 SH2D3A IRF1 ADORA2A DYNLT1 ZNRF1 MAPK11 TICAM2 CAPSL RND1 PPTC7 SPATA31E1 FBXL8 GPR137B CTNNBL1 TRAF3IP2 DCUN1D3
GTPBP1 DDX60L TSLP GRAMD1A PIM3 RAPGEF2 TP53BP2 MAP3K13 EPSTI1 FSCN1 CCL22 ID2 OTUD4P1 IL36A FPGS NOCT SNN CH17-472G23.4 RP11-726G1.1 RNF213 IL4I1 ANXA6 ELL NECTIN2 MAPKBP1
ZBTB32 LRRC32 NCCRP1 STX17 GPRC5A ZBTB42 CEP135 SLC25A28 RELA TUBG1P IL36RN RELB HLA-L RCSD1 NRP2 DNAJB9 ST8SIA4 PDCD1LG2 LACTB MTHFD2 ZNF620 GORAB CD80 RIPK1 MMAA
